# TBX18 (T-box transcription factor 18)

Organism: Homo sapiens
Source: ChEA3 tissue library, skin
Content: genes co-expressed with the factor in samples of this tissue

Co-expressed genes (300):
OR2S2, RP11-402J6.3, FTLP4, SEC24D, RP11-90P5.1, AC006461.2, CPXM2, RPL5P13, EEF1DP2, RP4-631H13.6, RP11-804H8.5, RP11-420K14.6, RP1-196A12.1, BRI3BPP1, DDR2, AC003989.3, RP11-629O1.4, RP11-616K22.1, CNNM1, POLK, AL662852.1, AL929561.1, BX248413.1, CR388407.1, CR547123.1,
CR933783.1, ABC8-43014700C16.1, TAS2R19, NDUFB4P8, FAM204BP, CTC-412M14.5, HELQ, AC074338.4, NIFKP9, RAB42, BCAS2P2, PTRH2, AC083875.2, DUSP8P5, PA2G4P4, COLEC12, VSTM4, IL17C, APBB1IP, TMEM47, SP140L, RNF139, DCN, CTD-2372A4.1, PAM,
ZNF322P1, NPR2, HMGB1P24, CD302, ANAPC4, RBM43, NOX1, PDGFRA, AFG3L1P, LAMA4, CDK15, RP11-525G12.1, AC017080.1, IL6ST, LPAR1, BAG2, RP11-252I14.2, FBN1, RPL29P19, TCF7L2, ZNF407, MED13P1, IGIP, DLC1, GSDMB,
VGLL3, TPT1P1, CYBRD1, DIP2C-AS1, TTC3, PCDH18, NRP1, RECK, PRKG1, CLMP, MOCS2, SCHIP1, PDE4A, RP11-401L13.4, RDH5, PLPP3, CNTN3, RPL5P4, RP1-37M3.8, STEAP1, WNT5A, MAP1A, TAS1R1, APAF1, NEK7,
MOXD1, SEPTIN11, CCDC80, SPATA1, RP1-228P16.7, MTND6P32, SYNE1, ZCCHC24, GFM1, SLIT3, C1S, TPRKBP2, TEX21P, ZNF34, ISLR, PA2G4P1, MSRB3, SYCP2, GTF2IP23, DAB2, TTC28, BACE1, SVEP1, RGMB, REV3L,
FKBP9, TWIST1, S100A4, VDR, ADAM33, RP11-646I6.3, RP11-248C1.4, SASH1, VIM, LAMA2, LAMTOR5P1, LRRFIP2, PRRX2, ZNF875, ZHX3, FBLN5, C1QTNF2, PCGF7P, IL1R1, TIMM9P2, NID2, RPL21P44, ENPP2, OSR2, ITGA8,
RP11-357G3.1, MYLK, FAT4, RP11-689J19.1, MT1DP, KANK2, ATP2B4, MAB21L1, EXTL2, RP4-758J24.4, LINC01556, GREM2, PTGFR, HEG1, MMP2, AC011816.1, PCGF5, RP11-433P17.1, SNX21, SEMA5A, RPL7AP11, TBC1D24, POGLUT3, HOXA10, FKBP7,
DSEL, RP11-369K16.1, OR7E35P, COL1A2, COL6A3, PLSCR4, YIPF5, CBX3P2, TGFBR3, USP47, RPL36AP13, C6orf89, NFATC4, ACVRL1, PDZRN3, PRRX1, FAP, CDH11, TAX1BP1, APPL2, CREB3L1, FBLN2, LOX, RP11-18B3.2, HYCC1,
AC007394.3, EMILIN2, RP11-158I9.1, KATNAL1, BHMT2, CLIP3, ADGRA2, PCYOX1, AGAP7P, CXCL12, CCBE1, IRAK3, SHOX2, DEMA1, LRP1, ARID2, SGCB, CD248, ALDH3B1, SLC1A2, MAN1A1, TMEM204, PDGFRB, FAM13B, SYNPO2,
OLFML3, C1R, CCDC82, PDE5A, RPS26P47, MFAP4, GOLM2, CACNA2D1, FSTL1, TMEM119, FBLN7, ARSB, GREM1, PRDM8, TWIST2, RP11-404P21.9, ABCA8, GBE1, ALPK2, ARPIN-AP3S2, PDE7B, VASN, TTC21A, TNS3, KCNK2,
NFIX, AHRR, SAMD10, DRAM1, GALNT16, ERGIC2, TK2, TNS2, CACNA1C, NR3C1, MYRIP, LPIN2, FAM114A1, COL5A2, PLPP1, ANPEP, FAM180A, TICAM2, BST1, TAF1A, SCUBE3, THY1, PLCB4, ZEB1, SSC5D,
POFUT4, MRPL35P3, FBLN1, CALU, DZIP1, AFF3, MRGPRF, C14orf132, TCF4, TLR6, DIPK2A, MXRA8, ZFHX4, BMPER, SMPD1, RPL7L1P12, ADGRD1, ADAMTS5, CSF1, PAMR1, NUMBL, PTGIS, COL21A1, PDS5B, AR
